Organism: Candida parapsilosis CDC317
Source: Gene Ontology annotations
Aspect: molecular function
Evidence codes: IEA electronic annotation

Genes annotated directly: enables, IEA (5):
CPAR2_206000, CPAR2_304140, CPAR2_602430, YDJ1, ZUO1

GO term: Hsp70 protein binding
Binding to a Hsp70 protein, heat shock proteins around 70kDa in size.
Identifier: GO:0030544
Parent terms: is a heat shock protein binding; is a protein-folding chaperone binding
